meiotic progression during oogenesis variant WBPhenotype:0000313
Caenorhabditis elegans, WormEnrichr library RNAi Phenotypes WormBase 2018

Set type: genes associated with a phenotype

Genes (28):
act-3 gld-1 lin-41 cul-5 rpt-1 rpn-6.1 hcp-1 drh-3 puf-5 pas-5 pbs-2 ima-3 rpt-4 cls-2 rpt-3 sos-1 Y32G9B.1 mpk-1 ints-4 Y57E12AL.6 puf-6 act-5 hcp-2 cyb-3 ran-2
puf-7 pas-4 act-1
